Organism: Homo sapiens
Source: ChEA3 tissue library, all tissues
Content: genes co-expressed with the factor in samples of this tissue

Co-expressed genes (300):
TOB1, MPZL3, STK17B, TRAT1, CREM, CNOT6L, DUSP10, PRDM1, NR4A2, RHOH, SAR1B, DCTN6, ITK, PPP2R5C, MPV17L, CLK1, NR4A1, ZBTB25, TRA2A, RNF125, YPEL5, GCG, REL, FAM76A, RGPD5,
LAX1, PEMT, CA5B, TCF23, MCF2L2, CCR6, ANKRD36, GSTO2, DNAJC12, RP11-16E23.4, KLRK1, TSPYL1, MDM4, TTR, ZNF8, CCR8, ZNF793, RP11-383F6.1, CACNB2, SLC2A3, SAMSN1, ARID5B, PDE6A, SCG5, LHFPL5,
PKD1L2, CCR4, SYNGR4, GABPB2, ZNF483, SELENOK, RP11-307A17.2, CYSLTR1, MARVELD2, PRXL2C, PPP5D1P, OLA1P3, ELL2, USHBP1, MBOAT4, HELB, RAB33B, MRLN, MIDEAS, AMD1P4, MIER1, C2orf92, ABHD18, RP11-386I23.1, FAM221A,
TOR1AIP2, SCG2, CDC42SE2, RP11-460G11.2, FBXO48, IFRD1, SPATA6L, C17orf75, HERPUD2, ZNF829, CHGB, RP5-1000K24.2, MORN3, KCNC4, HECA, RTKN2, OR7E94P, AC016712.1, SCGB2A1, PDK4, ZBTB8B, ZNF674, TRIM73, GPBP1, TM4SF4,
LCLAT1, PCSK2, WHAMM, ZNF165, YWHAQP5, RPS6KA5, NAA20, THUMPD1, RNF19A, TRAV1-2, KCNJ6, CD69, CRYBG1, INO80D, TMEM236, AP4S1, CD3G, RP11-586D19.1, CTC-281F24.3, TRABD2A, N4BP2L2, ZNF726, RP1-217P22.2, SCGN, ASPA,
SLC30A8, ZNF850, RBBP5, CDKL5, ZNF774, C15orf40, RP11-385J1.3, SLC29A4, SLFN12L, EGR1, AP002962.1, XAGE3, SLC38A4, RDH13, CCDC122, CABP4, C2orf81, TMED4, RP11-646I6.3, LINC02898, ANKRD12, ADAMTSL3, CPE, HCAR1, PDXDC2P,
ANKRD36B, JMJD1C, TMEM266, JMY, AC156455.2, GPX3, AAK1, C4orf36, PAAF1, CYP4V2, RP11-455G16.1, PCDHA4, DNAJC3, ZNF568, SSR4, EPC1, ZNF761, LRP2BP, CASS4, ZC3HAV1, NCMAP, ZNG1A, DRC8, CHD2, HERPUD1,
TSLIG3C, PRELID3B, TRAPPC2, CD28, PER2, CSPG4P12, RP11-484L7.2, KLHL28, STARD9, CHD1, SCG3, KCNV1, PEBP1P3, ZNF814, SAG, WTIP, LIN7C, PTGR2, LGSN, RP11-465B22.3, CATSPERG, OPRD1, RPL23AP82, ZNF662, HINFP,
KCNK3, RP11-437B10.1, TCAF2, CFAP69, SLC7A14, RP1-102G20.4, ZNF442, RP11-566K19.12, NPHP3, CYP20A1, ZNF44, KPNA5, ZNF556, SCAPER, NPFFR1, ZNF506, NXNL2, ANKLE1, WDPCP, ZC3H12D, HERC2P8, SEC11C, ANKS4B, CRPPA, RORA,
FGF12, FOXL2NB, AP006285.1, AP006285.2, RRN3P1, CACUL1, MIA2, LY9, CA5A, ASB3, RSRC2, SLC35E3, GLB1L3, UCN3, SGK3, RPAP2, HERC2P5, NANOG, GALR1, ZFP3, CCNH, RPS23P10, MYCBPAP, IFT20, RAB3IP,
TNFSF8, CSNK1A1, SHISA9, GAD2, KLF6, ASB18, MRPL37P1, BEX1, ODF2L, ZBTB8A, PDZD7, TSPYL2, RGPD6, PTCHD1, SMIM8, ATP1A4, EIF1, NEUROD1, RCAN3, ZNF587, ZDBF2, AC008565.1, BTG2, P2RX5-TAX1BP3, ZNF713,
SPATA21, CLN5, DNAJA1, ZNG1F, DYNC2LI1, ZNF445, PINLYP, ZNF891, FNIP1, BCL10, PDE3B, RP11-153I24.5, NOP58, NDUFV2, ZNF264, LSM12, TCEANC, SSR1, PDP2, RP3-340B19.5, EGR4, GUSBP5, TMEM105, ZNF716, UBE2B

Transcription factor: ZNF331 (zinc finger protein 331)
